Organism: Homo sapiens
Source: Enrichr library Jensen TISSUES
Set type: genes or proteins expressed in a tissue or cell type
Resource: http://tissues.jensenlab.org/

Genes (21):
RFTN2, TPRX1, BMP4, GATA6, SOX17, AMN, GATA4, EOMES, FUT4, TSIX, PHLDA2, HHEX, XIST, SFMBT2, ECEL1, ERICH1, ESX1, RCBTB1, POU5F1, NANOG, CDX2

Gene set: Extraembryonic_tissue
